Gene set: apoa2
Organism: Homo sapiens
Source: Harmonizome dataset GAD Gene-Disease Associations
Set type: disease
Association: gene-disease associations curated from genetic association studies
Measurement: genetic association by data aggregation from genome-wide association and other genetic association studies
apolipoprotein A-II. This gene encodes apolipoprotein (apo-) A-II, which is the second most abundant protein of the high density lipoprotein particles. The protein is found in plasma as a monomer, homodimer, or heterodimer with apolipoprotein D. Defects in this gene may result in apolipoprotein A-II deficiency or hypercholesterolemia. [provided by RefSeq, Jul 2008] (NCBI Entrez Gene Database, 336)

Genes (1):
APOA2
